Gene set: ptgdr
Organism: Homo sapiens
Source: Harmonizome dataset GeneRIF Biological Term Annotations
Set type: biological term
Association: gene-biological term associations from literature-supported statements describing functions of genes
Measurement: association by literature curation
prostaglandin D2 receptor (DP). This gene encodes a member of the guanine nucleotide-binding protein (G protein)-coupled receptor (GPCR) superfamily. The receptors are seven-pass transmembrane proteins that respond to extracellular cues and activate intracellular signal transduction pathways. This protein is reported to be a receptor for prostaglandin D2, which is a mediator of allergic inflammation and allergic airway inflammation in asthma. Alternative splicing results in multiple transcript variants. [provided by RefSeq, Jul 2013] (NCBI Entrez Gene Database, 5729)

Genes (2):
- LTC4S (leukotriene C4 synthase)
- PTGDR (prostaglandin D2 receptor)
